Disease: Joubert Syndrome 18
Species: Caenorhabditis elegans
Database: Alliance of Genome Resources disease annotations
Description: A Joubert syndrome that has material basis in homozygous mutation in the TCTN3 gene on chromosome 10q24.
Identifier: DOID:0110987
Synonyms: JBTS18
Parent terms: is a Joubert syndrome
Evidence codes: IEA electronic annotation

Associated genes (1):
- tctn-1 (Tectonic domain-containing protein): implicated via orthology, IEA based on TCTN3 (Hsa)
